Leukemia-lymphoma adult t-cell
Homo sapiens, miEAA, MNDR precursor

microRNAs (36):
- hsa-mir-641
- hsa-mir-663a
- hsa-mir-611
- hsa-mir-582
- hsa-mir-326
- hsa-mir-451a
- hsa-mir-619
- hsa-mir-1247
- hsa-mir-19b-2
- hsa-mir-654
- hsa-mir-18a
- hsa-mir-600
- hsa-mir-511
- hsa-mir-635
- hsa-mir-1180
- hsa-mir-589
- hsa-mir-662
- hsa-mir-16-1
- hsa-mir-627
- hsa-mir-92a-2
- hsa-mir-92a-1
- hsa-mir-16-2
- hsa-mir-203a
- hsa-mir-19b-1
- hsa-mir-545
- hsa-mir-1236
- hsa-mir-142
- hsa-mir-1287
- hsa-mir-935
- hsa-mir-205
- hsa-mir-17
- hsa-mir-19a
- hsa-mir-20a
- hsa-mir-711
- hsa-mir-155
- hsa-mir-769
